PHOX2A (Homo sapiens): relations recorded in MSigDB transcription factor motif sets

PHOX2A has its expression controlled by GATA1; NHLH1; NR1H3; SP1; SP3; TCF3; ZBTB14.